Organism: Drosophila melanogaster
Source: Alliance of Genome Resources disease annotations
Evidence codes: IEA electronic annotation

Associated genes (1):
- spas (spastin): implicated, CEC (spas<5.75>) PMID:33013303; CEA (spas<5.75>) PMID:19341724; CEA (spas<5.75>) PMID:33013303; 3 more | implicated via orthology, IEA based on SPAST (Hsa), Spast (Mmu)

Disease: hereditary spastic paraplegia 4
A hereditary spastic paraplegia that is characterized by slowly progressive muscle weakness and spasticity and has material basis in mutation in the SPAST gene on chromosome 2p22.
Identifier: DOID:0110792
Synonyms: autosomal dominant spastic paraplegia 4; autosomal dominant spastic paraplegia type 4; familial spastic paraplegia autosomal dominant 2; FSP2; spastic paraplegia 4; spastic paraplegia type 4
Parent terms: is a autosomal dominant disease; is a hereditary spastic paraplegia
